MOLP-8
Homo sapiens, Harmonizome dataset Klijn et al., Nat. Biotechnol., 2015 Cell Line Gene Expression Profiles

cell line derived from haematopoietic_and_lymphoid_tissue (Cancer Cell Line Encyclopedia)

Set type: cell line
Association: gene-cell line associations by differential expression of gene across cell lines
Measurement: gene expression by RNA-seq

High expression (1444):
ABCB9, JAKMIP3, TM7SF2, ZNHIT2, LINC01176, BATF2, DKFZP586I1420, RBM33, BMP6, ZBTB40, IL10RB-DT, TBCEL, UBALD2, MR1, CEP128, ERAP1, MFSD8, LOC100287049, GLCCI1, COMMD3, FBXW7, SWT1, DCAF8, TNFRSF11A, STK4,
MANEA, LOC100134091, NLK, ZDBF2, LINC00997, ITM2C, FBH1, KLHL3, HPDL, MTRR, ZNRF2P1, FRG1BP, MTDH, ZMYM5, MYBPC2, PJA2, ANO8, SCARB2, MEI1, RAD51-AS1, MRPS14, TTC13, STARD5, FASTKD1, SEC63,
MINDY1, RNF157-AS1, MAN2A1, UBXN2B, ZNRF2, KCNN3, PRKAB2, FNDC3B, MAN1A1, RC3H1, ATP8B2, HMGN4, CFAP44, SPCS3, RNF157, GMDS-DT, FOXO3, FAM86B3P, CD4, FNBP4, F2R, CCSAP, IFNAR2, OSTC, ENTPD1-AS1,
UFL1, MIR4453HG, GSTM2, PIF1, SYVN1, MYH11, TMED5, ST6GALNAC4, CHST15, ZAN, CACNB4, LPCAT4, DAPK2, CCDC181, TNIK, PTP4A3, RFC1, CCNL2, AFF1, EPM2AIP1, LOC642236, FNDC3A, VAMP2, ENTPD1, PLAG1,
RORA, USO1, ANKDD1A, LINC01004, CASP3, KANSL1, HSP90B1, SSR2, SLC44A1, VPS51, DENND1B, OBSCN, RABGAP1L, PSMD6-AS2, RHBDD1, MAN1A2, FBXO16, UBXN4, MIR4453, LINC01347, SNORD19B, LOC100506276, ATOSA, VOPP1, AMPD1,
LOC338667, ZRANB2, ATM, TAF1B, ARFGAP3, NIPSNAP3B, ARMC2, LOC100289097, MEF2D, ADAR, CDON, HCFC2, SP140L, OCLM, SOWAHD, FZD3, AGK, TXNDC5, NUP210, POGZ, NOMO2, MAPKBP1, LOC100653247, MSTO2P, FICD,
SYNE3, SNORD28, PRKD2, CLK2, TECTA, UTRN, PRDM1, GPR160, FBXO32, SEMA3G, NLRP1, LOC729737, LNPEP, TPST2, UBE2J1, AMIGO3, LARGE1, ERLEC1, CUTALP, SZT2, RAPGEF5, ALG14, SLC1A4, MGAT2, DDHD1,
SELENOS, GAB1, LOC100134822, TEX9, CALCOCO1, SEC14L1P1, INPP4A, TENT5C, LMAN1, P4HB, SSR1, SEC24D, RUNX2, SCAPER, TRAM2, ZBED6, PLD6, STING1, SGSH, DNAJB9, ARMCX3, PIGM, ALG9, BTN2A2, SSR3,
PTPN13, CTC1, NR6A1, CCDC134, HERC2P2, IL6R, RAB15, ATF6, ERO1B, NCSTN, HCG11, CEP350, HIVEP2, ANKRD36B, ARID3B, SPAG4, LINC03124, ODR4, ST6GAL1, CHST12, SNORD56, UPF2, PNISR, MSTO1, POTEKP,
GRID2IP, SRRM2, PBXIP1, AXDND1, SEC31A, LOC286367, TUT7, TRPV1, TOR1AIP1, NFRKB, BTN2A3P, NT5DC2, RUFY3, KMT2A, ATXN1, KMT2E, DUSP22, VWA8, MIR186, MAML3, SLC10A7, ZNF280D, EHBP1L1, RPGRIP1, PROSER2-AS1,
TMEM39A, DENND5B, POLI, RHBDF2, LOC646214, TSC1, SELENOK, SOS1-IT1, TMEM214, TOR3A, COMMD3-BMI1, LOC100506746, EDEM3, ARHGEF2, SNORD27, ZNRF2P2, TPR, UBA5, PGM3, RNF122, SNORD22, GANAB, ANKRD16, PPP1R2, STT3B,
HIBCH, GNRH1, TRIB1, SUB1, LOC100507346, MIR641, ZNF833P, ZNF292, FKBP11, BLOC1S5-TXNDC5, LOC646762, NOMO3, ITGAL, LOC100132287, IQGAP2, SEC61B, HSP90B3P, SNORA41, ALG5, ERN1, DCAF6, GORAB, LOC644961, C1orf21, MON2,
INO80D, SNORD26, PIK3IP1, ALG2, ZNF580, BLTP3A, RASA2, DNAJC3, SLC35E2B, SNORD29, LOC100506473, RMDN3, KIAA0513, CCDC32, TXNDC11, NDRG4, RBBP6, XRN1, PTCH1, USPL1, DNAJC18, UTP3, PAQR6, DENND2C, CNOT6L,
CDV3, BMI1, CASP8, DNMT3B, GRWD1, HSPA13, RBBP8, ERVK13-1, POTEF, OGT, LOC100288069, CYP2D7, NEAT1, STARD9, AGO1, CDKN2C, NBPF15, MANF, MIR3652, HSBP1L1, MOGS, SEC61A1, ERMARD, RASA3, LOC730101,
SNORD97, DGKH, SNORA4, ADORA2A-AS1, FBXL4, SRP19, PLPP5, HMCES, EPB41L4A, MTMR6, GIPR, MBTPS1, CATSPERD, MALAT1, DNAJC1, SNORD77, MCL1, DPY19L2P3, RGS16, TRDMT1, SNORD31, SRPRB, CLK1, SPCS2, SNORD79,
CCDC88A, PSPC1, AUH, SLC71A1, GRK6, NOMO1, TMEM168, RAB36, ARMCX3-AS1, LOC100287497, SNORD47, MAN1C1, PPOX, CENPT, LOC100293704, DNHD1, ISG20, NOP58, THEMIS2, IRF2, SNORA75, MDM4, TAS1R3, SNRPGP15, TPP2,
TUBGCP6, SLC4A1, PPP2R5E, ARHGAP21, DDX17, GCN1, ZFYVE28, ZNF33A, ZNF37A, SCYL3, SNORD30, BACH2, LINC01140, TXNDC15, CD58, MGAT1, GNG7, DUSP5, UPF3A, SLC41A1, CHD7, TMC3, PCAT6, ZBTB37, SLC4A9,
MINAR1, GUSBP2, ERCC6L2-AS1, PPP1R2B, SRPRA, ZC3H11A, PLEKHM1P1, WDR33, ZRANB2-AS1, ODAD1, ATXN1L, ITPRIPL2, FHOD3, GALK2, PTPRG, MYCBP2, SREK1, C6orf52, PHIP, ADAM10, CYP2D6, H2AC13, HYI, TMED9, ZNF248,
DIPK1A, LOC100132352, BMP8B, PDIK1L, ZKSCAN8, FAM227B, C6orf120, TSSK3, CCDC102A, B4GALT3, CCDC126, ZNF276, RAD54L2, PYCR2, RFESD, HECTD4, TMCC1-DT, MIR570HG, SYNE1, LDLRAP1, SERP1, NUS1, GXYLT1, GPHRA, CLINT1,
ELMOD2, DERL2, NKTR, GRSF1, TCIRG1, DPY19L1P1, B3GALNT2, LOC644656, COX20, TKTL1, CPEB3, BAZ2A, LOC100335030, ELL, YOD1, LOC100288162, PRRC2C, ST3GAL5, LENG8, SECISBP2, VPS36, KDELR1, PDIA6, ADORA2A, SCARNA15,
GMPPA, KLF2, PTAR1, PRG4, SETD1B, MIA3, TMED10, TTC14, BTG2, SDE2, MOB1B, TADA2B, PDP2, CROCC, MIR600HG, KLHL20, PVRIG, SNORA48, SNORD2, TBC1D3, NCBP3, RO60, LOC100505951, RAP1A, HYCC2,
LOC100131564, EZH1, MIR4315-2, KCNJ14, MTURN, XBP1, HNRNPU, CCNG1, DMXL1, PHYKPL, MASP2, RSPH3, KLF3, SOS1, SNORD69, ZNF37BP, STT3A, POGLUT1, GANC, MIR555, KCTD3, STIMATE, CCR10, KIF2A, SREBF2,
LIME1, MESD, YWHAEP1, RUBCN, TTC17, IFNAR1, ZFAND6, NAGA, SCAMP3, OTUD4, CARNMT1, SEC61G, UBE2Q2P1, RER1, TMEM175, LRRC37A2, FMNL1, SNORD46, TMT1A, CCDC163, SNORA63, SPICE1, RPRD2, CASTOR3P, SLC25A45,
CREB3L2, TEX22, SLC35E2A, RCOR3, IL15RA, PPARGC1B, PLEKHM3, AHSA2P, CSPP1, LOC100129917, STAB1, SNORD5, LOC100507460, SLC33A1, LOC100289580, PDE4B, SRRD, LCAT, SLC9B2, ORMDL1, SGSM3, SPATS2, PTOV1, ADA, LHX4-AS1,
YY1AP1, KIAA0040, ATP5MG, FOXO1, TRAF6, LOC441124, ARL6IP4, NAALAD2, H1-10-AS1, ATG2B, MIR4749, GOLM2, ERC1, GLT8D1, LOC155060, TRIM52, QSOX2, SKIC3, ATXN7, MTLN, LUC7L3, SEC62, PREPL, TMCO1, NRAS,
HDIP1, LIMD1, SDCBP2-AS1, LIMD1-AS1, SRSF5, ACBD6, CLCC1, BCL2L11, CERK, PLEKHA8, PIP5K1C, GON4L, ZFC3H1, PER1, WASH3P, SNORD51, DPY19L1, SNX27, WDR27, EBLN2, UAP1, TP53INP1, LINC01023, TERT, MPHOSPH9,
PRORSD1P, SNORD59A, ZBTB38, PM20D2, SPTY2D1, CROCCP3, DDN, LARP1B, FBXW4P1, SLC38A5, DLEU2L, FBXO41, KNTC1, ADD1, ZNF692, SNX9, PROB1, PTPRG-AS1, B3GAT3, SNORD87, PWWP2A, ATP6V1C2, BFSP2, PIEZO1, CCPG1,
UBE2G1, RALGPS2, MIR4741, TMEM44-AS1, SNORD14D, BAK1, WDR26, LOC100505620, DNAJC25, LOC100129781, ETV3L, ZNF75D, RFX7, DNAAF4-CCPG1, BTN3A2, EPRS1, BTN3A1, NDUFAF1, USP38, CRADD, SNORD58A, RNF123, CLK4, SEPSECS, LYSMD3,
SNORA81, WDR19, HYOU1, MIR570, STPG3-AS1, GOLGA8B, LTAP1, ZNF507, PRICKLE2, CCDC39, ZNF678, MIR1204, SNORD44, DHRS13, SNORD14C, PLXNC1, PGGHG, PHC3, HIP1R, H3C10, GOLGB1, CTSO, LOC100132356, MIR1248, SDHAP1,
TUT1, C1orf220, SRM, CDK11A, KHDC4, ZNF709, VPS13A, ASB16, MISFA, CAMK1D, TARS3, MIB2, GLS, DUSP12, ALDH1L2, KIDINS220, TYW1B, MIR4742, SF3B2, STPG3, TMEM242, PPIEL, MSS51, RFX5, ZFAT,
STAT2, FER1L4, GOLGA8A, EXTL2, RBM5-AS1, MAN2A2, LOC100288846, LINC00921, TRAM1, STS, DRC1, SNORD14E, DMTF1, TMEM143, LOC401320, INTS5, PDIA4, CREBRF, CCDC66, ERP44, CORIN, C2orf92, CCDC88C, MIR3916, LOC100289511,
ENO3, EIF2AK3, ZDHHC21, POFUT3, ACTR1B, CEP85L, SLC35E4, CTR9, ZNF200, ALG1L2, HIPK2, MIR1254-1, RASIP1, KLF13, CRY2, MCEE, SIKE1, ZNF841, H2BC20P, ISCU, PLPP6, SNORD19, RWDD2A, RNF146, OGA,
PDK1, ITIH4, LOC100506596, ARID4B, ANKRD33B, FAM229A, MACROD2, SENP7, SYCE2, SNORA21, PI4KB, ZNF79, DXO, LRP5L, ASH1L, SLC12A4, STIMATE-MUSTN1, DENND4B, UFC1, SNORD38B, LOC643072, ZNG1A, LRRC69, KLF3-AS1, TMC2,
MSI2, FAM86HP, MIR600, ADPGK, SDHAP2, HSPBAP1, VPS54, EFHC1, RBM5, THSD1P1, SPEN, TRAF3IP3, KCNAB1, C12orf57, ABCC6, DIS3L2, ZCCHC8, ENTPD4, PAN2, MYSM1, LINC01126, SUOX, SEL1L, FAM114A2, CLN5,
ZNF589, GPAT2, CISD2, BRMS1L, BOLA1, LINC01089, MYO5B, EP400P1, GLDC, COG3, FAN1, LINC01061, ELK4, LINC00938, SLC23A1, DOP1A, TRIM47, ARID5A, LENG9, MAP4K1, SNORD10, BORCS6, MYO1H, PRPF38B, PLCG2,
LY75-CD302, NUF2, ORMDL3, SRSF11, PPAT, MTA1, NADK, SCART1, SNORD36C, COG1, HEMK1, GPLD1, PVT1, WDR6, UBE2E3, SEPTIN6, CCDC73, ACP2, VWCE, FBXL8, ZDHHC11B, GCNA, POMK, HMBOX1, PMVK,
FBXO3, KCTD9, LOC145783, KPNA5, FAHD2CP, MRPL42P5, ANKZF1, ZNF767P, ADPGK-AS1, MCPH1, HS2ST1, SLTM, PHF21A, CASP10, ATP7A, VPS13A-AS1, COPA, HID1, CARD8, SNORD20, GHRL, RAB30, ABHD14A, OS9, RNF103,
ZSWIM6, CHKB, ACVR2B, ZNRD2-DT, UCK2, SEMA3F-AS1, TBC1D1, CARD8-AS1, PEBP1, ZNF496, XPA, ELOVL6, MDN1, MBLAC2, CYTH1, MAGT1, SETDB1, CAPN10, MIR573, PDE3B, CBY3, GAS6-AS1, JMY, SNORD57, RAPGEF6,
RSBN1L, STX17, TRANK1, CPEB4, WHRN, NEK3, HSPA5, BMP8A, H2AC15, RPN2, MEF2A, DUSP28, RNPC3, PRP4K, TNRC6A, BMS1P4, TMEM117, RFX3, LOC100147773, SNORD78, AASDHPPT, UCHL5, CA14, ARSK, CAPN11,
SLC25A46, TMEM198B, FBXO17, MYDGF, CIART, TRIM23, TMEM94, CDK6, SNORD80, TIA1, IFT80, BRSK1, TRPV2, USP21, APOL6, RCBTB2, PRDM2, GNL3, MYLK3, MIR17HG, PEX19, C1orf56, BCL9, MIR922, PACS2,
LCORL, TTC41P, E2F6, MIR1304, KMT2C, TMPPE, RYBP, EP300, CLYBL, SELPLG, OGFOD2, RBM26, KAT5, SNRK, SNORA9, SRP72, ABCA3, LOC440434, HDAC7, DLEU2, SNORD75, SLC50A1, NCOA2, AKAP9, NBPF12,
MYO15A, SIDT1, SETD5, CTNS, CADPS2, H2BC15, LTN1, TMEM101, KRTCAP2, ACBD4, MGA, CDC42SE1, CLPTM1L, SPCS2P4, MAVS, ZNF182, NHLH1, MIR7-1, LOC100507419, RSRC2, SNORA56, ITGB7, PIGC, RBMS1, PITPNC1,
SMDT1, PIM2, LOC400927, SND1, AKT3, AMY2B, UFM1, KCNQ1OT1, ZNF121, MAN2C1, ANKMY1, DNAH1, SRP68, RBL2, RPSA2, ARID1B, LINC00957, SPATA24, SNORA68, RFT1, AQP3, LMBR1L, USP53, SNORA25, SPATA9,
AZIN2, INO80, CDKL5, KDM8, LOC100127974, C18orf54, TM2D1, H2AC11, MACF1, SUCO, GUSBP11, MARCHF1, ZEB1-AS1, LINC01144, ZZEF1, LOC389765, DEDD, PNRC1, EOLA2-DT, SHPRH, PEX11B, ADAM22, MFNG, DCST2, GTPBP3,
PRRC1, ARHGAP9, E2F2, MRPL20, PPM1K, FAM86FP, JADE1, GMFG, ZNF275, CHIC1, UNKL, SNORA51, GMPPB, PRCC, RMDN2, NAA16, AKAP19, USF1, TTC21A, SASS6, SNORA10, LMOD1, TAPBPL, DERL3, CENPC,
HMGN5, GIGYF2, COLEC11, INSRR, RELL1, VPS37B, ZBTB26, CTDSP2, MIR590, VPS13C, KNL1, RAB2B, SEC11C, IL16, MIA2, LINC00539, ZNF217, NOTCH2NLA, LINC01000, KBTBD6, SNX18, CPAP, SMG7, KDM7A, ARID2,
BCLAF3, LRRC37A4P, DENND6B, SNORD81, PSMA3-AS1, RAG1, IGSF8, SELENOP, POLN, USP24, PNLDC1, RRM2, LOC100506472, LINC00174, BRAF, CRACR2B, DENND3, DTWD1, GYG1, ACTA1, RNF115, EPC1, C1QL3, ZIC2, CREBZF,
ING3, ARL5B, SNORD45B, SLC39A8, METTL3, SNHG1, WDR81, SSBP2, KDM4C, RBM6, TCF25, CACYBP, LPIN1, PHKA1, SF3B1, CDYL, PI4KAP2, SON, C2orf42, HMGN3, EML2-AS1, ERGIC2, C1orf162, EML3, IGF2BP3,
ZMYM6, RPL23AP64, LOC100507634, SMARCA5, WIPI1, SDC1, SFT2D3, LOC148413, NAIP, EEF1B2, DICER1, HAGH, SLC30A6, CCDC152, TTN, TARDBP, MST1, S100PBP, USP16, PDIA3P1, LOC284009, DNASE1L2, FAM117A, MIR635, CPED1,
CDK11B, DRC2, ALDH8A1, SECTM1, LANCL2, SNORD38A, DNAJB11, ACSF3, TRMT1L, ANKRD10-IT1, STRBP, PRKD3, TADA1, NBAS, SDAD1, RNFT2, RAPGEF2, FAM78A, TMED4, TTN-AS1, SUN1, HERC1, RTKN2, GOLPH3L, MYH7B,
HERPUD1, SFSWAP, RNF170, SNORA32, OCIAD1, GTF2B, DNAJC3-DT, BRD2, FAM3C, LBH, IFFO1, ASH1L-AS1, SEC24A, HSF4, DNAH10, CCNT1, LOC100506459, IQSEC1, TMEM120B, HEATR5B, DNAJC27, EOLA1-DT, CBS, CCNL1, NBPF11,
SNX22, HSDL1, GABPB1-IT1, EEF1AKMT3, TET2, UBIAD1, EDEM1, INTS6-AS1, TP73, KIAA1217, BLTP1, SAMD4A, MBD2, RGL4, ACCS, MYEF2, APOBEC3C, UNC13B, KCNAB2, NSUN5P2, VMAC, CRYGS, ADSS1, TSC22D3, MIR5047,
SLC9B1, CYP20A1, BCOR, PHACTR4, LAMC1, LINC00467, WASH2P, TTYH2, NMRK1, ACVR2A, TMTC4, SOCS2, MX2, AKNA, CCND1, SNORD76, TNRC6B, PGBD2, AANAT, DENND6A, ANKRD36, OCRL, ATP6V1G2, LHX4, FUBP1,
EIF3L, VPS45, NFX1, EEF1G, ARHGEF9, MMP25, ARHGAP11B, RSRP1, KIF21B, CNBD2, TXNIP, PCF11, ARF1, EIF4B, POU2F1, B9D1, DDOST, GRIK1, PKD1L3, ASPM, TTC28-AS1, AUTS2, MLH3, DCAF4L1, BMAL1,
ARL17A, LOC100294341, TMEM52, SRP54, ZNF300, SETDB2, MIR3064, TMOD4, MED23, XPR1, ACADM, ASB3, ZNF302, MIR4722, UGGT1, INSR, ME2, H2BC18, ZNF732, TTC16, TNFRSF10A, RPUSD2, ZNF587B, KDM5B, ENTPD6,
ZNF586, SNORA17A, TIMM23B, KRABD2, FCHO1, SNORA55, MYC, SACM1L, BTN3A3, MAPK8IP3, SLX4, ZNF791, ANP32E, TCERG1, RNF169, CYBA, LRIG3, BIRC6, TRIM72, SETD7, ANKRD46, FAM8A1, IDI2, YJU2B, PTPRF,
RYR3, TBX21, TMED2, ARHGAP27P1, ARHGEF11, MIR761, MTMR10, MIR3658, HM13, MORN1, HMGN3-AS1, TRABD, SH2D3C, SNORD59B, MBD6, GPR75-ASB3, RNASEL, NACA, STX5, LEAP2, CDC16, COQ8A, ZNF253, PI4KAP1, PIK3C3,
HERC3, KBTBD7, PPIB, MIR4517, ATP11C, HNRNPDL, GUSBP4, SLC3A1, PCMTD1, GNPAT, LOC100132731, EIF2D, SCAMP1, PAPSS1, KLRA1P, MTR, TOMM20, SNORD18C, BOD1L1

Low expression (179):
HSF2BP, CAMK2N2, C8G, MIDN, HPCA, ARL6IP1, DNMBP-AS1, MAPK1, TMEM191A, RCAN3, RNF130, FAM131A, PACS1, FLJ42351, ZCCHC2, PHEX, ZMYM1, TTC23L, CNIH2, TEX28, PPIC, SOCS6, SCML1, LRP11, PTCHD3P1,
SUGCT, ADGRB2, DENND2B, USP18, IFIT1, VSIG10L, LYSMD2, DEK, USP40, CNFN, DNMBP, OTUB2, MAPK11, FAM241B, PARP9, DNAJC5, PIMREG, CHMP4B, ZNF774, PHC2, GLRX3, YBX3, DYNLL2, PPIL1, ARL8A,
DTX3L, ELF4, TPMT, FKBP9, NMNAT1, AP2S1, MANSC1, SMAD1, NIPA1, ZNRF1, REP15, ETFB, DAGLA, SULT1A3, PHF20, SPATA33, GNMT, NR2F2, OLFM2, MIDEAS, PERM1, LOC100506985, NUB1, WHAMMP3, LOC100506257,
WHAMMP1, HACD1, FLNB, PDLIM2, RAB41, KREMEN2, FAAP24, LDLRAD3, HIVEP3, GNAI1, MT2A, DDAH2, DNAJC9, UBE2Z, GPX4, SLC35D2, PPME1, C1QL4, TSPAN18, DOP1B, CATSPER2, SCML2, CTBP2, SMAD6, TEAD4,
ZNFX1, MIR1915HG, RNY5, GPR39, PPDPF, KANK2, CPNE2, CRY1, LGALS9, ETS2, TGIF1, BRD3, FLNB-AS1, LRP12, DLGAP1-AS1, TMEM54, GSN, GATAD2A, ACOT7, SELENON, CCDC24, NOXA1, ULBP3, JDP2, ITGA1,
DSTNP2, ETNK2, SIPA1L2, MFHAS1, MRPL45P2, LAPTM4B, PTGR1, GPRIN1, G6PD, MRPS16, AJUBA, LPP-AS2, C16orf46, CCHCR1, CD82, FAM107B, DDX60, RNF208, PLPPR3, SH3D19, MIR4728, NEK6, ZNF175, KIF13A, RIMS3,
TSSK2, MIR4667, PPM1G, CCDC6, OAS3, CAPN5, KLF4, SNORA2C, ECHS1, ULBP2, SMS, DRC10, TUBB, GJA9, EFNB2, MEA1, DLGAP1-AS2, ARHGAP39, TBC1D22B, SNORA59A, MFAP3L, SGPL1, TCF7L2, LMCD1, GPSM1,
COTL1, CCSER2, MIR4754, SPIN1
